Organism: Homo sapiens
Source: miEAA, miRPathDB GO Cellular component mature

microRNAs (19):
hsa-miR-16-5p, hsa-miR-331-3p, hsa-miR-1260b, hsa-miR-744-5p, hsa-miR-186-5p, hsa-miR-652-3p, hsa-miR-92a-3p, hsa-miR-615-3p, hsa-miR-18a-3p, hsa-miR-324-3p, hsa-miR-484, hsa-miR-100-5p, hsa-let-7a-5p, hsa-miR-935, hsa-miR-99a-5p, hsa-miR-766-3p, hsa-miR-1180-3p, hsa-miR-4477a, hsa-miR-4433a-5p

microRNA set: ribosome
